ZNF550 (zinc finger protein 550)
Homo sapiens, ChEA3 tissue library, urinary

Content: genes co-expressed with the factor in samples of this tissue

Co-expressed genes (300):
PARGP1, GPR79P, RP11-98L12.2, DEFB109B, KLRA1P, BMS1P4, ZNF512, HSFY2, CTC-295J13.3, RP11-1221G12.2, AC005779.2, RSU1P3, IFITM4P, ADAM20P1, DEFB109A, RP11-69H7.2, RP11-686G8.1, RPSAP41, TRBV27, HCG22, PARP4P3, RP1-37E16.12, RP11-506K19.1, RFPL1, FAM90A2P,
RP11-404P21.9, INHCAP, ULK4P2, RP11-303G3.6, RP11-403I13.4, TDH, RP11-15B24.3, RP11-402G3.3, OR52H2P, LINC00674, PFN1P6, TRGV2, RP11-55J15.2, NKAPP1, AC131097.4, RP11-382B18.5, HCG27, RP11-145E5.5, ENPP7P1, GLUD1P3, ZFP90, PFN1P4, FAM238A, ULK4P1, RP11-402G3.5,
MRPL35P3, RP11-403P17.5, RRN3P2, CTD-2207L17.1, MRPS31P5, TEX21P, PIK3R6, CSPG4P5, RP11-472I20.5, CCDC192, FAM86HP, IDSP1, RP11-508N22.9, SVIL2P, PPP1R2P1, GOLGA8M, NUP210P3, ANOS2P, ZNF705A, RP11-342A23.1, CASP8AP2, RP11-231C14.6, SERTM2, ZBTB32, RPL23AP53,
OR8T1P, AC243587.1, HMGN2P5, CTD-2313N18.7, LGALS9DP, ARSLP1, RP3-370M22.8, AC016582.2, TRGV5, RP11-192N10.2, OR7E12P, RP11-274B21.13, RP11-77K12.5, RP11-672F9.1, AF011889.5, PHF24, MRPS31P4, CCDC150P1, TRGV4, RP11-295P9.13, TAS2R12P, RP11-529I21.2, AGAP10P, ANTXRLP1, SPTLC1P1,
SIGLEC22P, KIZ, BLID, RP11-12A20.11, BMS1P21, SIGLEC16, ZNF23, ADAM21, AP002884.2, NPIPB1P, H3P4, MYOT, DEFB109D, RP11-454P7.3, PFN1P8, ATE1OSP, RP11-505K9.4, TIRAP, RP11-574K11.31, RP11-81A22.5, TSSK1B, ZNF705EP, TBC1D26, ZNF337, RP13-33H18.1,
BMS1P3, RP11-123K3.4, ZNF761, RP11-885B4.2, PFN1P3, UBE2Q2P6, MISFA, SMURF2P1, MIPEPP3, OR5BK1P, OR7E13P, AC092835.2, SPDYE18, AC093642.5, PKD1L3, RP11-848G14.2, RP4-614O4.11, BEND3P3, RP11-236F9.2, MBL3P, AL365273.1, RP11-795F19.5, RP11-697N18.3, RP11-458D21.5, RP11-23J9.7,
C3orf80, TRGV1, DCP1A, LA16C-306E5.2, RPL23AP34, RP11-478C6.2, MBL1P, BMS1P7, CSAG2, UBE2L2, RP11-433C9.3, AC129778.2, SUGT1P3, AC130709.1, AC055876.1, AL135791.1, WASHC2FP, RP11-369J21.13, RP11-266K4.1, RP11-844P9.2, RP11-474N8.9, CCL27, ZC3H10, CEP164P1, RP1-302G2.5,
CTXN2, SERHL2, FAM187B2P, RP11-403F21.4, STRIP1, PTCHD3P1, CHMP4A, CTD-2285G11.1, RPL23AP1, RP11-586K12.13, TSTD3P, RP11-401E9.3, WASHC2EP, FAM90A1, RP11-403I13.9, CH17-13I23.3, RP11-727A23.8, ZCCHC18, RP11-1223D19.2, SHISA6, RP11-903H12.5, NBPF5P, MICE, RP11-244K5.6, KRT18P7,
RP4-777O23.3, RP5-937E21.8, XX-FW81066F1.2, MS4A15, PTMAP4, TEX12, TPTE2P3, PGBD4P3, CSNK1G1, RP11-340E6.1, RP11-407P15.1, OR2C3, CHRNB2, SRP54-AS1, RP11-113D6.10, RAB28P5, BMS1P2, ALX3, GLUD1P2, AC023908.1, RP11-193F5.4, EEF1DP7, RP11-763B22.3, AC005154.7, RP11-301M17.1,
FAM91A3P, SLC30A5, C3orf86P, CSPG4P11, HLA-J, RP3-465N24.5, PPP1R2, FAM86FP, RP11-551L14.8, SRD5A2, RP11-756A22.7, RPS10P2, LMAN1L, RPL23AP11, RP11-343C2.9, UBE2Q2P1, AC018804.6, OR7E101P, FBXL22, RAB44, PPP2R2D, AC007875.2, RP11-741G21.1, PDXDC2P, ZC3H12B,
ACYP2, CC2D2B, RP5-1173I20.1, AC007272.3, LRRC37BP1, RNASE4, FGF10, RP11-15H20.8, HMGN2P35, ZNRF2P2, ZNF137P, RP11-58C22.1, RP11-96L14.7, MKRN3, PGA5, AC010547.9, PPP1R2P4, OR5AH1P, VIPR2, SUGT1P1, NKX6-2, CD99P1, KCNK4, BP-2189O9.2, IGHE,
SPECC1L-ADORA2A, ZPR1P1, RP11-84A14.6, RPS4XP16, TUBB8P11, GPR146, REP15, AC027682.1, ANG, TPTE2P6, PRR13P2, AC090774.2, AC009120.3, RP11-419C5.2, SYNJ2BP-COX16, ALG10, RP11-495P10.10, RP11-1277A3.2, VPS11, AMY1B, ADAMTS7P4, GHRL, CEACAM20, RP11-27I1.4, RPL23AP64
